# positive regulation of progesterone biosynthetic process

Organism: Mus musculus
Source: Gene Ontology annotations
Aspect: biological process
Evidence codes: ISO sequence orthology

Any process that activates or increases the frequency, rate or extent of progesterone biosynthetic process.

Genes annotated directly (1):
- Ppargc1a (peroxisome proliferative activated receptor, gamma, coactivator 1 alpha): involved in, ISO

Identifier: GO:2000184
Synonyms: positive regulation of progesterone anabolism; positive regulation of progesterone biosynthesis; positive regulation of progesterone formation; positive regulation of progesterone synthesis
Parent terms: is a positive regulation of steroid biosynthetic process; is a positive regulation of hormone biosynthetic process; is a positive regulation of small molecule metabolic process; is a regulation of progesterone biosynthetic process
Regulates: positively regulates progesterone biosynthetic process
